Organism: Mus musculus
Source: miEAA, MNDR mature

microRNAs (1):
- mmu-miR-155-5p

microRNA set: interstitial lung disease
